# adult spinal cord

Organism: Homo sapiens
Source: Enrichr library Tissue Protein Expression from Human Proteome Map
Set type: proteins with high abundance in a cell line or tissue by mass spectrometry
Resource: http://www.humanproteomemap.org/index.php

Genes (301):
ACBD7, ACSBG1, ADAM22, ADAM23, ADCY2, AFF2, AGBL2, AGPAT4, AIFM3, AKIP1, AMMECR1, ANKRD40, ANKRD50, ANO3, APLNR, ARHGAP19, ARHGEF19, ARHGEF4, ASIC4, ASPNAT, ASPRV1, BACE1, BEND5, BRCA2, BTNL3,
BTNL8, C10orf55, C10orf90, C16orf78, C19orf67, C1orf105, C1QTNF8, C2orf66, C2orf81, C8orf34, CALHM3, CAPN14, CARNS1, CBARP, CCDC112, CCDC152, CCDC68, CCDC78, CCL18, CDC42EP2, CDC42SE1, CDH10, CDH15, CDH20, CDH7,
CDR2L, CLDN19, CLN8, CLSTN3, CNTF, COL8A2, CPAMD8, CPLX1, CSAD, CXCR3, CYP26B1, DCLK3, DCT, DEFA5, DESI1, DISP2, DMWD, DUSP13B, DUSP14, DUSP15, DUSP26, DYRK2, E2F1, EDNRB, EEF1AKMT1,
EGFL8, EPN2, ESCO1, EXTL3, FA2H, FABP12, FABP9, FAIM2, FAM131B, FAM153A, FAM153B, FAM171B, FAM219A, FAM43B, FANCC, FASTKD3, FBXL15, FBXL16, FBXO44, FBXW10, FIGN, FNDC9, FREM1, FSCB, FSHR,
FXYD7, GAB2, GALNT15, GJB1, GJC2, GJC3, GLDN, GLRX2, GPR155, GPR37L1, GPRC6A, GRIN3A, GSC2, H2BW1, HAND1, HAPLN2, HAPLN4, HAUS1, HDAC11, HOXC6, HS3ST3A1, HS3ST3B1, HSBP1L1, IGSF1, IKZF5,
INSYN1, IRX4, JOSD2, JRK, KAZN, KCNA1, KCNA10, KCNA2, KCNA3, KCNA4, KCNJ10, KCNMB4, KCNN1, KCNN3, KEL, KIF26A, KLK6, LGI1, LGI3, LHCGR, LINGO4, LOC100287837, LOC100287852, LRRC10, LRRC27,
LSM11, LY96, LYNX1, MAG, MAMDC4, MAP6D1, MARCHF1, MEX3A, MID1IP1, MINAR1, MMACHC, MNMIP1, MOBP, MOG, MUC7, MYCN, MYNN, N4BP2L1, NAPEPLD, NECAB1, NINJ2, NIPA1, NKAIN2, NKX2-3, NKX6-1,
NOD1, NOG, NPHS1, NR0B2, NRG1, NRN1, NT5C1A, NTN5, NTRK2, OGFRL1, OPALIN, OR1K1, OR7A17, OTUD7A, P2RY12, PAQR8, PARD3B, PCDH9, PCDHGA10, PCDHGA5, PCDHGA6, PCDHGB2, PCDHGB3, PCDHGB5, PCDHGB6,
PCGF1, PCP4L1, PDE7B, PIEZO2, PIK3R5, PIP5KL1, PIRT, PLAAT3, PNPLA5, PPEF1, PROM2, PRRT2, PRRT4, PSMB11, PTPN21, RAMP1, RAMP3, RBM41, RBP2, RCAN1, RELL2, RETREG1, REX1BD, RFFL, RFTN2,
RGMA, RHOBTB3, RND2, RSAD1, RTL3, RTL9, RUFY4, RUNDC1, S1PR5, SAGE1, SAMD4A, SCN2B, SCN4B, SCRG1, SHISA4, SHOC1, SLC10A5, SLC24A2, SLC6A5, SLC7A11, SLCO3A1, SOWAHA, SOX10, SOX12, SOX17,
SOX18, SOX7, SOX8, SOX9, SPHK2, SPOCK1, SPRY2, STMN3, SULT4A1, SUSD6, SYNE4, SYT11, TEKTL1, TENT4A, TMEM131, TMEM132B, TMEM151A, TP53INP1, TPH1, TRIM39, TRIM39-RPP21, TRPM3, TTC6, TTL, TTYH1,
TUBD1, UGT3A2, UGT8, UHRF1, USP17L1, USP31, USP33, VASH1, WNT6, ZBTB18, ZBTB34, ZBTB48, ZDHHC14, ZFP69, ZNF180, ZNF341, ZNF496, ZNF532, ZNF596, ZNF705A, ZNF705B, ZNF705D, ZNF777, ZNF786, ZNF839,
ZNF862
